# PMC3500769-srep00875-s3.xls-MYC-Time 24 MYC

Organism: Homo sapiens
Source: Enrichr library Rummagene transcription factors
Set type: gene sets mined from supplementary tables of open-access papers
Resource: https://rummagene.com/

Genes (77):
AMPD1, AP4B1, APP, APPBP2, ARFGEF2, ATP1A1, ATP8B4, BCAS1, BCAS2, BCAS3, BMP7, BRIP1, CA4, CASQ2, CHCT1, CSDE1, CTCFL, CYP24A1, DENND2C, DOK5, EYA2, HEATR6, HIPK1, HYDIN, INTS2,
LCOR, MYO5A, MYOM1, NCOA3, NHLH2, NPEPL1, NTNG1, OLFML3, PARD6B, PDE4DIP, PECAM1, PFDN4, PMEPA1, PPM1D, PPM1E, PREX1, PRMT6, PTPN22, PTPRT, RAB22A, RAD51C, RAE1, RIPOR3, RPS6KB1, RSBN1,
RTEL1, S100A11, SAMD15, SLC22A15, SLC25A24, SPO11, STX16, SULF2, SYCP1, SYT6, TBX2, TBX4, TEX14, TRIM33, TRIM37, TSPAN2, TUBD1, UCHL5, USP32, USP6, VANGL1, VAPB, VAV3, VMP1, ZBP1,
ZMYND8, ZNF217

Study: PMC3500769
